# h3 histone acetyltransferase complex

Organism: Homo sapiens
Source: Harmonizome dataset COMPARTMENTS Curated Protein Localization Evidence Scores
Set type: cellular component
Association: protein-cellular component associations by integrating evidence from manual literature curation
Measurement: association by literature curation

A multisubunit complex that catalyzes the acetylation of histone H3. (Gene Ontology, GO_0070775)

Genes (8):
ASXL2 MEAF6 BRD1 BRPF3 BRPF1 ING5 KAT6B KAT6A
